Kinase: CAMKV (CaM kinase like vesicle associated)
Species: Homo sapiens
Database: KEA3, STRING library
Content: functional partners from STRING

Associated proteins (1144):
A1BG-AS1, ABCC8, ABCG4, ACCS, ACCSL, ACOT1, ACTL6B, ACTN1, ACTN2, ACTN3, ACTN4, ADAM11, ADAM22, ADCY1, ADCY2, ADCY5, ADCY8, ADCYAP1R1, ADD2, AFF1, AGRN, AHCYL1, AIF1, AIF1L, AK2,
ALB, ALDH5A1, ALYREF, AMER2, AMPH, ANK2, ANKRD24, ANKS1B, AP2A2, AP3B1, AP3M2, APC2, APEH, APLP1, AQP4, ARF1, ARF3, ARF4, ARF5, ARF6, ARHGAP12, ARHGAP15, ARHGAP27, ARHGAP9, ARHGEF2,
ARL1, ARL10, ARL11, ARL13B, ARL14, ARL15, ARL16, ARL17A, ARL17B, ARL3, ARL4A, ARL4C, ARL4D, ARL5A, ARL5B, ARL5C, ARL6, ARL8A, ARL8B, ARL9, ARMH3, ARPC2, ARPC5, ARPP21, ARRDC1,
ARRDC2, ARRDC3, ARRDC4, ARRDC5, ASIC2, ASPNAT, ASTN1, ATCAY, ATF5, ATP1A2, ATP1A3, ATP1B2, ATP2A1, ATP2A2, ATP2A3, ATP2B2, ATP2B3, ATP2C1, ATP2C2, ATP4A, ATP6V1A, ATP6V1G2, ATP8A2, ATR, ATRAID,
AUH, B3GAT1, B4GALNT4, BARHL1, BARHL2, BCAN, BCL11B, BEX1, BEX2, BRD2, BRD3, BRD4, BRINP1, BRINP2, BROX, BRSK1, BRSK2, BSN, BTBD1, BTBD17, BTBD2, BTBD3, BTBD6, C1QL2, C1QTNF4,
C2CD4C, CA10, CA11, CABP1, CABP2, CABP4, CABP5, CABP7, CACNA1A, CACNA1B, CACNA1E, CACNA1G, CACNA1I, CACNA2D1, CACNG3, CACNG4, CACNG5, CACNG7, CADM2, CADM3, CADPS, CADPS2, CALB1, CALB2, CALM1,
CALM2, CALM3, CALML3, CALML4, CALML5, CALML6, CALN1, CALY, CAMK1G, CAMK2A, CAMK2B, CAMK2N2, CAMKK1, CAMKK2, CAND2, CARTPT, CASKIN1, CAT, CBLN1, CBLN4, CCDC136, CCDC177, CCDC184, CCDC77, CCDC88A,
CCDC88C, CCK, CCKBR, CCR5, CDC25A, CDC25B, CDC25C, CDC42, CDC7, CDH1, CDH2, CDH22, CDH3, CDHR1, CDHR4, CDK18, CDK5, CDK5R1, CDK5R2, CELF3, CELF4, CELF5, CELSR2, CEND1, CERS1,
CETN1, CETN2, CETN3, CFL1, CFL2, CHD3, CHD5, CHD9, CHGA, CHGB, CHN1, CHP1, CHP2, CHRM1, CHRM3, CHRNA4, CHRNB2, CHST1, CHST8, CHTOP, CIB1, CIB2, CIB3, CIB4, CKB,
CKMT1A, CKMT1B, CKS2, CLEC1B, CLEC2L, CLHC1, CLIP3, CLTC, CLTCL1, CLVS2, CLXN, CNIH2, CNKSR2, CNNM2, CNOT2, CNR1, CNTFR, CNTN1, CNTN2, CNTNAP2, CNTNAP4, COL26A1, COPS3, CPE, CPLANE2,
CPLX1, CPLX2, CPLX3, CPNE6, CPNE9, CPSF1, CPSF2, CPSF3, CRABP1, CREB3L1, CRHR1, CRMP1, CRTAC1, CRYGS, CRYM, CSPG5, CTDNEP1, CTDP1, CTDSP1, CTDSP2, CTDSPL, CTDSPL2, CTNNA2, CTNNA3, CTNND1,
CTNND2, CTTNBP2, CTXN1, CTXN3, CUX2, CXCR4, CYFIP1, CYFIP2, DCLK1, DDN, DIRAS1, DIRAS2, DIRAS3, DLG2, DLG3, DLG4, DLGAP1, DLGAP2, DLGAP3, DMC1, DNAJC27, DNAJC6, DNER, DNM1, DNM3,
DOCK3, DPP10, DPP6, DPYSL2, DPYSL5, DRC8, DRD1, DSC1, DSG1, DSG2, DSP, DSTN, DUSP26, EAF1, ECHDC2, ECT2L, EEF1A2, EEF1G, EFCAB11, EFCAB13, EFCAB3, EFCAB6, EFCAB7, EFCAB8, EFCAB9,
EFNB3, EHBP1, EHBP1L1, EIF4E1B, ELAVL2, ELAVL3, ELAVL4, ELL, ELMOD1, EMCN, ENHO, ENO2, ENTREP2, EPB41L5, EPHA5, EPHA6, EPHA7, EPHA8, EPS15, EPS15L1, ERAS, ERC2, ERGIC1, ERVW-1, ESAM,
F11, F9, FABP6, FAIM2, FAM107A, FAM131B, FAM163B, FAM43B, FBLL1, FBXL16, FBXO16, FBXO24, FBXW10, FBXW10B, FBXW2, FBXW7, FBXW8, FBXW9, FEZ1, FGA, FGF12, FOXG1, FRMPD4, FRRS1L, FSD1,
FSTL5, FUT9, FXYD6, FXYD7, GABBR2, GABRA1, GABRA2, GABRA3, GABRA4, GABRA5, GABRA6, GABRB2, GABRB3, GABRD, GABRG1, GABRG2, GAD1, GAD2, GAK, GAL3ST3, GALNT13, GALNT17, GALNT8, GALNT9, GAP43,
GAPDH, GAPDHS, GART, GDAP1L1, GDF1, GEM, GFAP, GLS2, GLUL, GNAO1, GNAZ, GNG13, GNG3, GNG7, GP6, GPC3, GPC4, GPC6, GPM6A, GPM6B, GPN2, GPR158, GPR6, GPRC5B, GRIA1,
GRIA2, GRIA3, GRIA4, GRID1, GRID2, GRIK3, GRIK4, GRIK5, GRIN1, GRIN2A, GRIN2B, GRIN2C, GRM1, GRM2, GRM3, GRM4, GRM5, GSTK1, GUCA1A, GUCA1B, GUCA1C, HAPLN2, HAPLN4, HAVCR2, HCN1,
HCN2, HCN3, HCN4, HEPN1, HHATL, HIPK4, HMCN2, HMGCR, HMGN5, HNRNPU, HORMAD1, HORMAD2, HPCA, HPCAL1, HPCAL4, HPS6, HRAS, HRH3, HS3ST4, HS6ST3, HSF1, HSF2, HSF4, HSFX1, HSFX2,
HSP90AA1, HSP90AB1, HTR1A, HTR1E, HTR1F, HTR2C, HTR5A, HTR6, IGLON5, IGSF1, IGSF21, IL2, IMPG2, INA, INKA1, IP6K1, IP6K2, IP6K3, IQSEC3, ITIH4, JAKMIP1, JAKMIP2, JPH1, JPH3, JPH4,
JUP, KALRN, KCNA1, KCNA2, KCNAB1, KCNB2, KCNC1, KCNC2, KCND2, KCNE4, KCNF1, KCNH2, KCNH3, KCNH4, KCNH8, KCNIP1, KCNIP2, KCNIP3, KCNIP4, KCNJ10, KCNJ4, KCNJ9, KCNK12, KCNK4, KCNK9,
KCNN1, KCNQ2, KCNQ3, KCNS1, KCNT1, KCTD8, KIF1A, KIF3C, KIF5A, KIF5C, KIFBP, KNDC1, KRAS, KRT222, L1CAM, LAMA4, LAMP5, LGI1, LGI3, LHFPL4, LIN7A, LINGO1, LMO3, LMTK3, LPCAT2,
LRFN2, LRFN5, LRGUK, LRRC3B, LRRC4B, LRRTM1, LRRTM3, LRTM2, LY6H, MAG, MAGEE2, MAGI3, MAP1B, MAP2, MAP2K1, MAP2K2, MAP2K5, MAP7D2, MAPK1, MAPK11, MAPK12, MAPK13, MAPK14, MAPK15, MAPK3,
MAPK4, MAPK6, MAPK7, MAPK8IP1, MAPK8IP2, MAPT, MARCHF11, MAST1, MEF2A, MEF2B, MEF2C, MEF2D, MEGF10, MET, MGAT5B, MIA3, MIB1, MMD2, MON1A, MON1B, MPP2, MPPED1, MRAS, MRPL19, MST1R,
MT3, MTUS2, MUS81, MYCN, MYL1, MYL10, MYL11, MYL12A, MYL12B, MYL2, MYL3, MYL4, MYL5, MYL6, MYL6B, MYL7, MYL9, MYT1, MYT1L, NACAD, NAGA, NALF2, NAP1L2, NAP1L3, NAPB,
NCALD, NCAM1, NCAN, NCS1, NDFIP1, NDOR1, NDRG4, NDUFA9, NECAB1, NECAB2, NEFH, NEFL, NEFM, NELL1, NELL2, NETO1, NEUROD2, NEUROD6, NEUROG1, NFYB, NGB, NGEF, NGRN, NKAIN1, NKAIN2,
NKAIN4, NLGN3, NLGN4X, NMNAT2, NNAT, NOL4, NOLC1, NOS1AP, NOVA2, NPTN, NPTX1, NPTX2, NPTXR, NPY, NRAS, NRCAM, NRG3, NRGN, NRIP3, NRXN1, NRXN2, NRXN3, NSF, NTM, NTN4,
NTRK2, NTSR2, NUDT10, NUDT11, NWD2, NXPH1, NXPH2, NYAP1, OCM, OCM2, OGDHL, OGFOD2, OLFM1, OLFM3, OLIG1, OLIG2, OPALIN, OPCML, OPHN1, OTUD7A, PABPC1L2B, PACSIN1, PBRM1, PCDH8, PCLO,
PCP4, PCSK1N, PCSK2, PDE1B, PDIA2, PDP1, PDP2, PDYN, PDZD4, PDZRN3, PDZRN4, PENK, PEX2, PFKP, PGA5, PGBD5, PGM2L1, PHF14, PHF21B, PHYHIP, PHYHIPL, PIANP, PIP4K2C, PITPNM1, PKMYT1,
PKNOX2, PLCH1, PLCXD3, PLK5, PLP1, PMP2, PNCK, PNMA2, PNMA3, PNMA6A, PNMA8A, PNMA8B, PNO1, POLG, POLG2, POU3F3, POU3F4, PPEF1, PPEF2, PPFIA2, PPFIA3, PPM1E, PPP1CA, PPP1CB, PPP1CC,
PPP1R14A, PPP1R17, PPP1R1B, PPP1R9A, PPP2CA, PPP2CB, PPP2R2B, PPP2R2C, PPP3CA, PPP3CB, PPP3CC, PPP3R1, PPP3R2, PPP4C, PPP5C, PPP5D1P, PPP6C, PRDX1, PRDX2, PRDX3, PRDX4, PRKACB, PRKAR1B, PRKAR2B, PRKCG,
PRR18, PRR35, PRRT1, PRRT2, PSD, PSD2, PSMC3IP, PSMD3, PTK7, PTPN5, PTPRB, PTPRD, PTPRN, PTPRT, PTPRZ1, PVALB, RAB11A, RAB11B, RAB12, RAB14, RAB25, RAB2A, RAB2B, RAB39A, RAB39B,
RAB3A, RAB3C, RAB42, RAB4A, RAB4B, RAB6B, RABL2A, RABL2B, RAC1, RAC2, RAC3, RAD1, RAD17, RAD50, RAD51C, RAD54B, RAD54L, RALA, RALB, RALYL, RAP1A, RAP1B, RAP2A, RAP2B, RAP2C,
RASD1, RASD2, RASGEF1C, RASGRF2, RASL10A, RASL10B, RASL11A, RASL11B, RASL12, RBFOX1, RBFOX3, RBM6, RBM8A, RBMS1, RCAN2, RCAN3, RCOR2, RCVRN, REEP2, REM1, REM2, RERG, RERGL, RESP18, RFPL1,
RGS7, RGS7BP, RGS8, RHBDL3, RHEB, RHEBL1, RHOA, RHOB, RHOBTB1, RHOBTB2, RHOBTB3, RHOC, RHOD, RHOF, RHOG, RHOH, RHOJ, RHOQ, RHOT1, RHOT2, RHOU, RHOV, RIMBP2, RIMS1, RIMS2,
RIMS3, RIMS4, RIPPLY2, RIT1, RIT2, RLBP1, RNASEH2B, RND1, RND2, RND3, RNF112, RNF123, RNF17, RNF2, RNPS1, ROBO2, RPL18, RPL7A, RPRM, RPRML, RRAD, RRAS, RRAS2, RSPO2, RTN1,
RTN4R, RUNDC3A, RYR1, RYR2, S100B, SALL2, SASH3, SBK1, SCAMP5, SCD5, SCG2, SCG3, SCG5, SCGN, SCN2A, SCN2B, SCN3B, SCN4B, SCN8A, SCRT1, SCRT2, SEC31A, SEPTIN3, SERTM1, SEZ6,
SEZ6L, SEZ6L2, SFN, SH2D5, SH3GL2, SH3GL3, SHANK1, SHANK2, SHC3, SHISA6, SHISA7, SLAIN1, SLC12A5, SLC17A6, SLC17A7, SLC1A2, SLC1A3, SLC22A17, SLC24A2, SLC25A4, SLC2A10, SLC2A12, SLC2A13, SLC2A6, SLC2A8,
SLC30A3, SLC32A1, SLC35F1, SLC39A12, SLC4A10, SLC6A1, SLC6A11, SLC6A15, SLC6A17, SLC6A7, SLC7A3, SLC8A2, SLIT1, SLITRK1, SLITRK3, SMARCA2, SMARCA4, SMARCA5, SMIM43, SNAP25, SNAP91, SNCA, SNCB, SND1, SOHLH1,
SORCS3, SOWAHA, SOX10, SOX2, SOX8, SP9, SPATA21, SPHKAP, SPO11, SPOCK3, SPOP, SPOPL, SPTBN2, SPTBN4, SRCIN1, SRF, SRPK3, SRRM3, SRRM4, ST8SIA3, STK31, STMN2, STMN3, STMN4, STOX2,
STX10, STX1A, STX1B, STX6, STX8, STXBP1, STXBP5L, SULT4A1, SV2A, SV2B, SVOP, SYN1, SYN2, SYN3, SYNDIG1, SYNDIG1L, SYNGR1, SYNGR3, SYNPR, SYNRG, SYP, SYT1, SYT13, SYT2, SYT3,
SYT4, SYT6, SYT7, TAC1, TAFA5, TAGLN3, TCEAL2, TCEAL5, TCEAL6, TCEAL7, TDRD1, TDRD15, TDRD5, TDRD6, TDRD7, TESC, TEX14, TGIF2, THOC1, THY1, TIMM50, TLCD3B, TMEM130, TMEM132B, TMEM132E,
TMEM145, TMEM151A, TMEM151B, TMEM178A, TMEM179, TMEM196, TMEM229A, TMEM235, TMEM278, TMEM59L, TNNC1, TNNC2, TNR, TPD52, TPM1, TPM2, TPM3, TPM4, TPPP, TRAF7, TRAIP, TRIM16L, TRIM2, TRIM23, TRIM9,
TRIP13, TSPAN7, TSSK6, TTBK1, TTC7A, TTC9B, TTN, TTYH1, TUB, TUBB2A, TUBB2B, TUBB4A, TXNIP, TYRO3, UBA1, UBA6, UBA7, UBE2QL1, UBLCP1, UBTF, UCHL1, UNC13A, UNC5A, UNC5B, UNC5D,
UNC79, UNCX, UPRT, UROS, USP32, VAMP1, VAMP7, VASH2, VAT1L, VGF, VPS18, VPS41, VSNL1, VSTM2A, VSTM2B, VSTM2L, WASF1, WDR86, WEE1, WEE2, WIF1, WIPF3, WNK2, WSCD2, XKR7,
YWHAB, YWHAE, YWHAG, YWHAH, YWHAQ, YWHAZ, ZCCHC12, ZDHHC22, ZIC1, ZIC2, ZIC3, ZIC4, ZIC5, ZMAT4, ZNF197, ZNF286B, ZNF423, ZNF488, ZNF536
